Organism: Homo sapiens
Source: Probes & Drugs

Targets (10):
- ALDH1A1 (aldehyde dehydrogenase 1 family member A1): biochemical pActivity 4.5
- FFP: biochemical pActivity 4.25
- HPGD (15-hydroxyprostaglandin dehydrogenase): biochemical pActivity 4.55
- KDM4E (lysine demethylase 4E): biochemical pActivity 4.55
- LMNA (lamin A/C): biochemical pActivity 4.45
- MAPT (microtubule associated protein tau): biochemical pActivity 5.0
- POLB (DNA polymerase beta): biochemical pActivity 5.0
- RECQL (RecQ like helicase): biochemical pActivity 5.4
- RORC (RAR related orphan receptor C): biochemical pActivity 4.6
- TSHR (thyroid stimulating hormone receptor): biochemical pActivity 4.9

Compound: PD230313
